# MIDAZOLAM

Organism: Homo sapiens
Source: Probes & Drugs

Targets (30):
- GABRA4 (gamma-aminobutyric acid type A receptor subunit alpha4): positive allosteric modulator; biochemical pActivity 8.7; drug target
- PDE4D (phosphodiesterase 4D): biochemical pActivity 5.0
- GABRQ (gamma-aminobutyric acid type A receptor subunit theta): positive allosteric modulator; biochemical pActivity 8.7; drug target
- GABRD (gamma-aminobutyric acid type A receptor subunit delta): positive allosteric modulator; biochemical pActivity 8.7; drug target
- GABRA5 (gamma-aminobutyric acid type A receptor subunit alpha5): positive allosteric modulator; biochemical pActivity 8.7; drug target
- TSPO (translocator protein): modulator; biochemical pActivity 8.7
- CYP3A4 (cytochrome P450 family 3 subfamily A member 4): biochemical pActivity 7.18
- GABRG2 (gamma-aminobutyric acid type A receptor subunit gamma2): positive allosteric modulator; biochemical pActivity 8.7; drug target
- GABRA2 (gamma-aminobutyric acid type A receptor subunit alpha2): positive allosteric modulator; biochemical pActivity 8.7; drug target
- DRD3 (dopamine receptor D3): biochemical pActivity 5.0
- UGT1A1 (UDP glucuronosyltransferase family 1 member A1): biochemical pActivity 4.59
- GABRA1 (gamma-aminobutyric acid type A receptor subunit alpha1): biochemical pActivity 7.59
- GABRB2 (gamma-aminobutyric acid type A receptor subunit beta2): positive allosteric modulator; biochemical pActivity 8.7; drug target
- GABRB3 (gamma-aminobutyric acid type A receptor subunit beta3): positive allosteric modulator; biochemical pActivity 8.7; drug target
- GABRA6 (gamma-aminobutyric acid type A receptor subunit alpha6): positive allosteric modulator; biochemical pActivity 8.7; drug target
- UGT1A6 (UDP glucuronosyltransferase family 1 member A6): biochemical pActivity 4.64
- GABRE (gamma-aminobutyric acid type A receptor subunit epsilon): positive allosteric modulator; biochemical pActivity 8.7; drug target
- ABCB11 (ATP binding cassette subfamily B member 11): biochemical pActivity 4.38; cellular pActivity 4.38
- SLC22A1 (solute carrier family 22 member 1): cellular pActivity 5.43
- OPRK1 (opioid receptor kappa 1): biochemical pActivity 5.92
- ADORA2A (adenosine A2a receptor): potentiator
- ADRA1B (adrenoceptor alpha 1B): allosteric modulator
- GABRG3 (gamma-aminobutyric acid type A receptor subunit gamma3): positive allosteric modulator; biochemical pActivity 8.7; drug target
- GABRA3 (gamma-aminobutyric acid type A receptor subunit alpha3): positive allosteric modulator; biochemical pActivity 8.7; drug target
- KCNH2 (potassium voltage-gated channel subfamily H member 2): biochemical pActivity 5.15
- GABRB1 (gamma-aminobutyric acid type A receptor subunit beta1): positive allosteric modulator; biochemical pActivity 8.7; drug target
- GABRG1 (gamma-aminobutyric acid type A receptor subunit gamma1): positive allosteric modulator; biochemical pActivity 8.7; drug target
- ABCB1B: cellular pActivity 4.48
- GABRP (gamma-aminobutyric acid type A receptor subunit pi): positive allosteric modulator; biochemical pActivity 8.7; drug target
- TRHR (thyrotropin releasing hormone receptor): antagonist; biochemical pActivity 5.49
